MYB (MYB proto-oncogene, transcription factor)
Homo sapiens, ChEA3 tissue library, upper GI

Content: genes co-expressed with the factor in samples of this tissue

Co-expressed genes (300):
CTD-2666L21.1, AC092638.2, FDX1P1, CYP17A1, OR5T3, RP11-560B16.5, OR2AL1P, NAT2, ADM5, MTAPP1, FOXN4, ANKRD18A, OFCC1, C2orf66, RP11-213G2.1, RP11-353N4.5, GOLGA6A, RP11-146B14.1, BEND4, DCST1, NT5C1B, RP11-141C7.2, KCNC1, RP11-77K12.7, RNF186,
TMEM61, AC130709.1, CYP4F2, RPL9P3, PIGHP1, RP11-77K12.5, RFESD, PIERCE2, ZNF165, HMGN2P28, HCG9P5, TRPM5, TTC36, IL9RP3, INVS, FILIP1, HMCN2, RP11-508N22.9, AK8, ZNF839, FDPSP7, HSFY2, RP3-465N24.5, ZBTB32, SPDYE6,
PPP1R2, SULT1A4, RP11-397G17.1, RP6-24A23.6, PDPK2P, SRD5A2, ABCB1, GS1-259H13.13, CICP4, RP11-331H13.1, FUNDC1, FAM90A12, RPSAP65, PRAP1, BMS1P2, CAPN3, WNT2, RP11-756A22.7, PRSS51, OR8T1P, ZNF729, ANKRD18CP, UBE2L2, CHMP4A, ULK4P2,
ENPP7P4, IGHGP, LDHAL6B, SPDYE18, RP11-440I14.4, MAL2, CCDC150P1, IL27, AC027682.1, TEX12, LDC1P, AP002884.2, BMS1P3, GRIFIN, CATSPERZ, UHRF2P1, GUCY2C, AF001550.9, RPL23AP1, DEFB109B, ALDH3B1, RP11-303G3.6, DUX4L50, RP11-81A22.5, CLCA3P,
IGKV1D-33, RP11-100G15.12, CYP4F25P, GCSHP3, RP11-106M3.2, MRPS6P2, OR6F1, BMS1P21, MED28P7, RP11-84A14.6, RP11-274B21.13, TBC1D3B, AGAP13P, UGT2B7, MYH7, SLC6A21P, OR5BK1P, SYT14P1, RP11-885B4.2, RP11-141C7.5, RP11-495P10.10, DPPA2P4, ANTXRLP1, TRPV5, RP11-119F19.4,
AC098826.5, AC114737.3, HHATL, IMPA1P1, TMEM265, MYBPC1, AC010642.2, NBPF5P, AC096579.13, RP11-69H7.2, TPBGL, FRG2KP, KRTAP5-2, PPP1R2P1, CTD-2285G11.1, ZNF705EP, RP3-511B24.5, SNX18P26, TRBV27, PCBP2P1, AC003958.1, KRT41P, RP11-23J9.6, PDZK1P1, RP11-58C22.1,
AC018804.6, SIGLEC22P, AC025263.3, AC007272.3, GPR79P, CYP4A26P, RP11-15B24.3, RP11-369J21.13, RBMY2CP, RBMY2DP, RP11-403I13.9, RP11-1036E20.7, CLDN34, WHR1B, AQP2, RP11-96A1.4, TRGV2, RP11-645C24.4, SAA4, AP005242.1, RP11-157L3.6, TMSB4XP6, AL450992.6, ANKRD20A17P, CTC-250P20.2,
RP11-702H23.2, RP11-231I13.2, CTD-2575K13.6, RBBP4P2, SRA1, CH17-478G19.2, RBMY2BP, REG3G, ACOT6, MT1DP, RP11-193F5.4, BMS1P7, AC004381.8, RP11-392E22.5, OR1H1P, C5orf67, IGKJ2, PARP4P3, HPD, RP11-1221G12.2, OR7E28P, NUP210P3, SAA2, CALML3, AC131097.4,
TSSK1B, AGAP4, OR5BT1P, RAB40AL, CTD-2547E10.6, IGKJ1, RP11-132M7.2, SAA2-SAA4, TSSK2, CEACAM20, OR52V1P, OR6E1P, RNASE2, HCG22, RP11-741G21.1, HMGN2P36, PGBD4P3, DRC11L, UBE2L4, CTD-2007N20.1, SFTA3, FAM151A, RP11-236F9.2, RP11-690I21.3, IFITM4P,
TUBA3E, CDRT15, XXBAC-BPG32J3.20, OOSP1, ORM1, RP11-402G3.5, ANTXRL, AC007389.1, TRGV1, CYP2G1P, CSPG4P5, UMOD, RPL29P23, AC144568.4, RP11-403P17.5, AC055876.1, IGKJ4, C3orf85, TTN, RIOX1, SIGLEC6, KRT8P47, UBE2Q2P11, RP11-404P21.9, DDIT4L,
RNY4P13, OR7E14P, AKR1C8, FAM25BP, PFN1P10, RP11-12A20.11, AC073464.7, FAM238A, RP11-506K19.1, YTHDF3, RP11-522B15.6, IDO1, XXBAC-BPG181B23.6, BP-2171C21.2, TRGV4, RNF126P1, CTD-2313N18.7, RP5-1173I20.1, IGKV3OR2-268, PKD1L3, KRT37, MALL, VWFP1, RP11-192N10.2, TRGV5,
RP11-73B2.6, RP11-55J15.2, OPLAH, NBPF7P, PRAC2, ZP3RP, ADH1A, RP13-228J13.10, KRT18P7, RP11-402G3.3, RP13-210D15.9, RP11-262H14.11, CCND2P1, KRT18P60, SPATA20P1, RP11-403I13.4, NUS1P2, AC010547.9, RP1-172N19.1, RBMY2AP, NIPA2P1, RP11-65N13.6, TRGV3, HSD3BP5, ADAM21
